RP11-493K19.3
Homo sapiens, miEAA, NPInter mature

microRNAs (12):
- hsa-miR-300
- hsa-miR-374c-5p
- hsa-miR-378a-5p
- hsa-miR-378b
- hsa-miR-378c
- hsa-miR-378d
- hsa-miR-378e
- hsa-miR-378f
- hsa-miR-378h
- hsa-miR-378i
- hsa-miR-381-3p
- hsa-miR-422a
